Wnt signaling pathway, calcium modulating pathway
Canis lupus familiaris, Gene Ontology annotations

A type of non-canonical Wnt signaling in which Wnt binding to its receptor on the surface of a target cell leads to an increase in intracellular calcium and activation of protein kinase C (PKC).

Identifier: GO:0007223
Synonyms: Wnt receptor signaling pathway, calcium modulating pathway; Wnt-activated signaling pathway, calcium modulating pathway
Parent terms: is a non-canonical Wnt signaling pathway
Aspect: biological process
Evidence codes: IEA electronic annotation

Genes annotated directly (2):
- FZD4 (frizzled class receptor 4): involved in, IEA
- WNT5A (Wnt family member 5A): involved in, IEA
